# decreased susceptibility to hyperoxia-induced injury

Organism: Mus musculus
Source: Mouse Genome Informatics, Mammalian Phenotype annotations of single-gene genotypes

a diminished likelihood or extent of damage to cells, tissues, or entire organsim following exposure to toxic levels of oxygen

Genes whose perturbation gives this phenotype (2):
- Ifng (interferon gamma): Ifng<tm1Ts>/Ifng<tm1Ts> PMID:15257986
- Lif (leukemia inhibitory factor): Lif<tm1Stw>/Lif<tm1Stw> PMID:18521186

Identifier: MP:0014599
Synonyms: reduced susceptibility to hyperoxia-induced injury
Parent terms: is a decreased susceptibility to injury
